ST8SIA1 (Homo sapiens): relations recorded in curated interaction databases

ST8SIA1 interacts with ALOX12B (BioGRID) [PMID 33961781]; BRAT1 (BioGRID) [PMID 26186194]; CDSN (BioGRID) [PMID 33961781]; CST6 (BioGRID) [PMID 33961781]; GSDMA (BioGRID) [PMID 33961781]; HOOK2 (IntAct/BioGRID) [PMID 26186194, 28514442, 33961781]; INTS1 (BioGRID) [PMID 26186194]; INTS12 (IntAct/BioGRID) [PMID 26186194, 28514442]; IPO13 (IntAct/BioGRID) [PMID 26186194, 28514442, 33961781]; KLK7 (BioGRID) [PMID 33961781]; KPRP (BioGRID) [PMID 33961781]; NMD3 (IntAct/BioGRID) [PMID 26186194, 28514442, 33961781]; OPTN (IntAct) [PMID 32814053]; POTEF (IntAct/BioGRID) [PMID 26186194, 28514442, 33961781]; RPIA (IntAct/BioGRID) [PMID 26186194, 28514442]; RUFY1 (IntAct/BioGRID) [PMID 26186194, 28514442]; SBSN (BioGRID) [PMID 33961781]; SERPINA12 (BioGRID) [PMID 33961781]; TGM1 (BioGRID) [PMID 33961781]; ZMYM2 (IntAct/BioGRID) [PMID 26186194, 28514442].